Transcription factor: YY2 (YY2 transcription factor)
Species: Homo sapiens
Database: ChEA3 tissue library, retina
Content: genes co-expressed with the factor in samples of this tissue

Co-expressed genes (300):
TOMM34, GPR176, VAMP5, NAT1, RPS9P1, GSTO1, RECQL, GNG10, RPL29P19, REXO2, FADD, PLS3, TWIST1, PLEKHN1, STK17A, EVA1A, WBP1LP2, CEP55, ANXA2, STEAP1, CD59, PABIR2, C12orf75, VPS26A, MT1E,
RPSAP9, CITED2, TXNRD1, IKBIP, TOR1A, FOSL1, TNFRSF12A, CD151, IFNWP19, BZW1, NPM1P9, TUBB6, AVEN, IFNE, ERLIN1, SYPL1, NIBAN2, CKLF-CMTM1, QSOX1, FRMD6, IKBKGP1, BUB3, TXN, GLIPR1, TK1,
TAGLN2, CDKN3, ARHGAP18, ARPC1B, STAT6, GS1-393G12.13, UCN2, RAP1B, FHL2, S100A3, CD58, NMT2, TFDP1, FBXL8, GLRX3, CORO1C, TMEM165, AC093616.4, AC243687.1, NKX2-5, ANXA7, TREX2, TUBA1C, PBK, CPOX,
PHLDA2, MSN, ANXA1, ADAM9, CLIC4, BMAL2, S100A16, PPP1R14B, TMEM71, ANLN, ARHGEF1, CCDC71L, CDKN2A, AURKA, RP2, TWF1, ARPC4, CHIC2, ANO10, NAA50, TXNDC9, RPS27L, EXOSC3P1, AP1S1, POLR1F,
CLCF1, RP11-5A19.5, ECI2, STBD1, AXL, UAP1, BIRC5, MBNL1, DIAPH3, IRAK1, CKAP4, PMAIP1, BAX, RAB35, TIMM8A, PARVA, DEPDC1, NEK7, LRRC8E, EMP3, MAP7D3, ULBP2, HYI, EIF2AK4, SZRD1,
GTPBP6, FLOT1, GPX8, CBR3, AJUBA, SAE1, ADK, DYNLT4, RPL22L1, PLIN3, UBE2A, POGLUT3, TNIP2, SLC2A4RG, PRC1, ACTR3, ALYREF, SLBP, RP1-199J3.5, TNFRSF1A, PLK1, UBE2I, CENPN, ARPC1A, GSDME,
SDHD, HMMR, DTYMK, FCRLB, MRPL51, CTU1, TAX1BP3, RP11-196G11.1, PABPC4, ZWILCH, MTHFS, METAP2, SHMT2, KCTD5, CTTN, ARPC5, ARPC3, CCNB2, FAS, IER5, RRS1, CMTM7, CAPN2, ANTXR2, STEAP1B,
IKBKE, EIF2S2P3, ITPKA, RAB10, FHOD1, NEDD1, CFL1, RIN1, NMU, RPL35P2, EIF6, PAWR, AKIP1, NT5E, LZTS2, PLOD3, NUTF2, RPS6KA4, YKT6, SERPINH1P1, THOC6, NMI, GTF2H3, GAR1, TRIM21,
CLIC1, CAP1, METTL5, PTGER4, NR2F2, CAPN15, DDX47, ZBTB45P1, ACOT9, PTX3, PFDN1, APMAP, CDK2AP1, PLK2, CTNNA1P1, CDK7, ARPC5L, LGALS1, FOXM1, PSMD2, PROCR, DECR2, RHBDF1, AC010878.3, CATSPER1,
TOR4A, YES1, DKK1, CDC20, TWIST2, CCDC102A, NRGN, ERGIC2, PNPLA2, POC1A, DRAP1, VIM, REEP4, XRCC6P2, KIF20A, GBP3, SERPINE1, PDCD1LG2, VEGFC, YARS2, PRICKLE4, TPD52L2, C17orf67, CCDC137, RP11-321N4.5,
PCED1B, ARAP3, PTTG1, IGFBP6, ITGAE, EVA1B, PVR, AL772307.1, CAPZA1, PPP4C, FTH1P23, HSF2BP, ANKRD1, PYROXD2, CPNE7, CEP20, MLPH, SPINDOC, NACC1, CKS2, SNRPB, H2AX, ATP8B1, PARP4, CTD-2033A16.2,
GLRX2, CCM2, PHLDA3, PPM1F, COMMD8, CREB3L2, KRT8P14, GNAI2, EMC8, DPM1, SH3BP4, DNAJC25-GNG10, ANXA2P2, NAMPTP1, MRPL52, MYOF, KRT8, TELO2, SYDE1, HPS6, MBOAT7, ADAT3, NUP37, MZT1, EEF1A1P16
